Organism: Danio rerio
Source: Gene Ontology annotations
Aspect: molecular function
Evidence codes: IDA direct assay; IEA electronic annotation

Genes annotated directly (1):
- cyp51a1 (cytochrome P450 family 51 subfamily A member 1): enables, IDA PMID:24361620; IEA

GO term: sterol 14-demethylase activity
Catalysis of the reaction: a 14alpha-methyl steroid + 3 O2 + 3 reduced [NADPH-hemoprotein reductase] = a delta14 steroid + formate + 4 H+ + 4 H2O + 3 oxidized [NADPH-hemoprotein reductase].
Identifier: GO:0008398
Parent terms: is a oxidoreductase activity, acting on paired donors, with incorporation or reduction of molecular oxygen, reduced flavin or flavoprotein as one donor, and incorporation of one atom of oxygen; is a demethylase activity
